glycogen storage disease Ic
Homo sapiens, Alliance of Genome Resources disease annotations

A glycogen storage disease I that has material basis in homozygous or compound heterozygous mutation in the G6PT1 gene (SLC37A4), which encodes glucose-6-phosphate translocase, on chromosome 11q23. G6PT1 is also the site of the defect in glycogen storage disease Ib.

Identifier: DOID:0081331
Synonyms: GSD1C; GSD IC
Parent terms: is a autosomal recessive disease; is a glycogen storage disease I
Evidence codes: IAGP association of genotype and phenotype

Associated genes (1):
- SLC37A4 (solute carrier family 37 member 4): implicated, IAGP
